# ZNF704 (zinc finger protein 704)

Organism: Homo sapiens
Source: ChEA3 tissue library, prostate
Content: genes co-expressed with the factor in samples of this tissue

Co-expressed genes (300):
CPLANE1, ARID1B, BLTP1, SMARCA2, NFIB, SORBS2, ZNF493, CFLAR, FBXL20, USF3, DDX17, ZBTB20, MPDZ, FARP1, INO80D, ARHGEF38, PARD3B, ZNF224, LPP, CCSER1, TET2, GOLGB1, STON1, UTY, NOPCHAP1,
PHC3, HLA-DQA1, MYO9A, HERC2P9, HOOK3, N4BP2L2, PHF3, FAM241A, ABI2, GK5, GCC2, TNRC6B, TAB3, AFF1, SMAD2, ZNF506, ABCA5, VPS13B, VPS13C, TSHZ2, TTC3, UBN2, FRK, SECISBP2, OGT,
RPAP2, RBM47, CD302, SHPRH, LONRF2, ZNF814, ZKSCAN1, UTRN, ALMS1, EFHC1, PCMTD1, ANKRD36, RGPD5, RORA, EIF2AK2, MBD5, UNC5C, RP11-124L9.2, GRK3, ATP8A1, POU5F2, ZNF587, ZNF233, CHD6, ZFP14,
TUT7, LDLRAD4, PLEKHA5, GARRE1, ATXN1, PLCB1, ZNF562, FGF13, CDKL5, THADA, TBCK, NKTR, CENPC, SMG1, CA5B, MRTFB, WDR27, NEDD4, SMG1P1, ZNF577, DPY19L3, MIPOL1, INTS6, FSIP2, ASTN2,
DOCK4, ATXN3, CCDC125, USP34, TMEM45A, PPP1R9A, MDM4, ALG13, KMT2C, ZNF292, ZNF333, ZNF587B, MPV17L, GOLGA4, PDLIM5, CSPG4P12, CFAP44, LRCH3, ZNF350, REL, MAPK10, RP11-188C12.2, SMAD4, SPDYE16, B4GALNT2,
ZNF445, EFCAB13, SFT2D2, ERVW-1, WDPCP, NIPAL2, KPNA5, SBF2, NOTCH2NLA, PREX2, NPHP3, RALGAPA2, ENOSF1, ZNF440, C8orf34, ZNF264, PAPPA, AAK1, PBX1, HERC1, TXLNGY, TMEM178B, RP11-1023L17.1, PIKFYVE, CARD8,
ATF7IP, ARL17B, PIAS2, SLC25A27, ATM, PDE3B, ZNF431, CREBRF, ZNF528, INTU, ATG2B, ATP9B, BAZ2B, CLN5, COBLL1, ZNF439, TIGD1, CC2D2A, GPM6B, CPNE4, PLA2R1, SYT17, TVP23C, MAGI1, AHI1,
GARNL3, LRRTM2, ZNF37BP, BRAF, WDFY3, ITGA1, RP11-274B21.1, LRRN3, REV3L, AC073333.1, LRCH1, ZNF594, ZNF43, ZNF417, TCTN1, NHLRC2, WTIP, PM20D2, ZNF841, ACVR2B, ZNF552, TEX9, ZNF280D, SOS1, TRIM13,
AGO3, MACF1, XAF1, ZNF875, TCAF2, ICA1L, MTMR10, RAB3IP, AC024560.3, CEP43, ZNF626, ADAM32, TRIM2, MTRFR, ABCA6, BIRC6, BCLAF3, GSAP, ZNF708, FBXO25, ASB3, RSPH3, SPATA31G1, GOLGA2P5, FBXO32,
CARINH, BRWD1, CATSPER2, KIAA0825, LRP2BP, SORL1, NBEA, APOL4, SPEF2, CLASP2, ZNF667, LNPEP, KIAA1328, NPIPB4, ASH1L, SMG1P3, KYNU, MON2, L3MBTL1, GTF2IRD2, FRMD4A, BPTF, ATXN7, PDZRN3, OPHN1,
CCDC122, AC074141.3, MORC4, DNAJC10, ZFX, BLOC1S6, CBLB, FOXP1, AKR1B15, DMD, TCF4, PCDHA4, KANSL1, AFDN, HELB, ZNF621, LRRC37A3, PXMP4, FNTA, NHSL2, ORC4, PSMG4, KDM5D, RP11-10O17.1, KMT2A,
SETD2, KLRD1, ZBTB44, DPY19L2P2, FAM221A, NR2C2, CEP68, PARP8, GOLGA8N, ZNF483, SENP6, KIF13B, NSUN7, AL136097.1, ZNF793, ZSCAN30, HECTD4, RUFY3, PPIP5K2, UNC80, RICTOR, PNISR, PTCH1, TMEM212, CHN2
